cardiac cell fate specification (GO:0060912)
Mus musculus, miEAA, GO Annotations indirect mature

microRNAs (10):
- mmu-miR-124-3p
- mmu-miR-17-5p
- mmu-miR-223-3p
- mmu-miR-26a-5p
- mmu-miR-324-3p
- mmu-miR-340-5p
- mmu-miR-34b-5p
- mmu-miR-362-5p
- mmu-miR-7b-5p
- mmu-miR-9-5p
